# increased Langerhans cell number

Organism: Mus musculus
Source: Mouse Genome Informatics, Mammalian Phenotype annotations of single-gene genotypes

increase in the number of stellate dendritic cells of myeloid origin, that appear clear on light microscopy and has a dark-staining, indented nucleus and characteristic inclusions (Birbeck granules) in the cytoplasm; Langerhans cells are found principally in the stratum spinosum of the epidermis, but they also occur in other stratified epithelia and have been identified in the lung, lymph nodes, spleen, and thymus

Genes whose perturbation gives this phenotype (2):
- Chd9 (chromodomain helicase DNA binding protein 9): Chd9<tm1a(EUCOMM)Wtsi>/Chd9<tm1a(EUCOMM)Wtsi>
- Ttc7 (tetratricopeptide repeat domain 7): Ttc7<fsn>/Ttc7<fsn> PMID:8406628

Identifier: MP:0013412
Parent terms: is a abnormal Langerhans cell number
